# respiratory chain complex IV assembly

Organism: Aspergillus nidulans FGSC A4
Source: Gene Ontology annotations
Aspect: biological process
Evidence codes: IEA electronic annotation

The aggregation, arrangement and bonding together of a set of components to form respiratory chain complex IV (also known as cytochrome c oxidase), the terminal member of the respiratory chain of the mitochondrion and some aerobic bacteria. Cytochrome c oxidases are multi-subunit enzymes containing from 13 subunits in the mammalian mitochondrial form to 3-4 subunits in the bacterial forms.

Genes annotated directly (2):
- ANIA_04842 (SCO family protein): involved in, IEA
- ANIA_10178 (uncharacterized protein): involved in, IEA

Further genes annotated to more specific terms (14):
ANIA_01066 ANIA_03068 ANIA_04307 ANIA_04753 ANIA_04863 ANIA_05008 ANIA_05724 ANIA_06297 ANIA_06593 ANIA_09065 ANIA_11175 ANIA_11304 cox16 cox5b

Identifier: GO:0008535
Synonyms: cytochrome c oxidase complex assembly
Parent terms: is a cytochrome complex assembly
Child terms with annotated genes: mitochondrial respiratory chain complex IV assembly (16)
